Disease: Stargardt disease 5
Species: Xenopus laevis
Database: Alliance of Genome Resources disease annotations
Description: A stargardt disease that is characterized by onset of macular dystrophy in the fifth decade of life, with mildly reduced visual acuity and normal amplitudes on electroretinography and has material basis in homozygous mutation in the RDH8 gene on chromosome 19p13.
Identifier: DOID:0061240
Synonyms: STGD5
Parent terms: is a autosomal recessive disease; is a Stargardt disease
Evidence codes: IEA electronic annotation

Associated genes (2):
- rdh8.L (retinol dehydrogenase 8 L homeolog): implicated via orthology, IEA based on RDH8 (Hsa)
- rdh8.S (retinol dehydrogenase 8 S homeolog): implicated via orthology, IEA based on RDH8 (Hsa)
